medulla layer M2
Drosophila melanogaster, FlyBase phenotype annotations (phenotypic class, or the anatomical structure affected)

Second most lateral layer of the medulla. It is defined by the distal extent of the distal lamina monopolar neuron L2 arborization (Fischbach and Dittrich, 1989).

Identifier: FBbt:00003751
Synonyms: L2 layer; layer M2; medulla layer 2; stratum M2
Parent terms: is a medulla layer; part of outer medulla

Genes whose perturbation gives this phenotype (3):
- CadN (Cadherin-N): CadN<M19> (somatic clone) PMID:21297619
- seq (sequoia): seq<SH1898> (adult stage, somatic clone) PMID:18978776; seq<22> (adult stage, somatic clone) PMID:18978776; seq<5> (adult stage, somatic clone) PMID:18978776; 1 more
- vvl (ventral veins lacking): vvl<dfr-E82> (somatic clone) PMID:21303851
